microRNA set: periciliary membrane compartment (GO:1990075)
Species: Mus musculus
Database: miEAA, GO Annotations indirect mature

microRNAs (16):
- mmu-miR-3470b
- mmu-miR-290a-5p
- mmu-miR-1960
- mmu-miR-5125
- mmu-miR-5101
- mmu-miR-129-1-3p
- mmu-miR-129-2-3p
- mmu-miR-1896
- mmu-miR-24-3p
- mmu-miR-669b-5p
- mmu-miR-3087-3p
- mmu-miR-3085-3p
- mmu-miR-3064-5p
- mmu-miR-3110-5p
- mmu-miR-292a-5p
- mmu-miR-149-5p
